Organism: Homo sapiens
Source: Rat Genome Database disease ontology annotations
Evidence codes: IAGP association of genotype and phenotype

Genes annotated directly (35):
- POLE (DNA polymerase epsilon, catalytic subunit): IAGP from ClinVar PMID:25741868
- TP53 (tumor protein p53): IAGP from ClinVar PMID:10411893; IAGP from ClinVar PMID:10567903; IAGP from ClinVar PMID:11429705; 3 more
- ASXL1 (ASXL transcriptional regulator 1): IAGP from ClinVar PMID:20880116
- PDGFRA (platelet derived growth factor receptor alpha): IAGP from ClinVar PMID:24705251; IAGP from ClinVar PMID:27993330
- TERT (telomerase reverse transcriptase): IAGP from ClinVar PMID:23348503
- NRAS (NRAS proto-oncogene, GTPase): IAGP from ClinVar PMID:12727991
- FRG1 (FSHD region gene 1): IAGP from ClinVar PMID:27571888
- IDH1 (isocitrate dehydrogenase (NADP(+)) 1): IAGP from ClinVar PMID:25741868
- FGFR1 (fibroblast growth factor receptor 1): IAGP from ClinVar PMID:24880341
- LZTR1 (leucine zipper like post translational regulator 1): IAGP from ClinVar PMID:17576681; IAGP from ClinVar PMID:24362817
- NOTCH1 (notch receptor 1): IAGP from ClinVar PMID:22006338
- NBN (nibrin): IAGP from ClinVar PMID:25741868
- PIK3CA (phosphatidylinositol-4,5-bisphosphate 3-kinase catalytic subunit alpha): IAGP from ClinVar PMID:15016963; IAGP from ClinVar PMID:15647370; IAGP from ClinVar PMID:17376864; 3 more
- VHL (von Hippel-Lindau tumor suppressor): IAGP from ClinVar PMID:10102622
- DICER1 (dicer 1, ribonuclease III): IAGP from ClinVar PMID:24728327
- SAMD9 (sterile alpha motif domain containing 9): IAGP from ClinVar PMID:25741868
- KIT (KIT proto-oncogene, receptor tyrosine kinase): IAGP from ClinVar PMID:19865100
- MUTYH (mutY DNA glycosylase): IAGP from ClinVar PMID:12606733
- CDH1 (cadherin 1): IAGP from ClinVar PMID:25741868
- ATM (ATM serine/threonine kinase): IAGP from ClinVar PMID:25741868
- PTPN11 (protein tyrosine phosphatase non-receptor type 11): IAGP from ClinVar PMID:11992261; IAGP from ClinVar PMID:12161469; IAGP from ClinVar PMID:16358218
- ACVR1 (activin A receptor type 1): IAGP from ClinVar PMID:19085907; IAGP from ClinVar PMID:24705250
- PIK3R1 (phosphoinositide-3-kinase regulatory subunit 1): IAGP from ClinVar PMID:19962665; IAGP from ClinVar PMID:24705250; IAGP from ClinVar PMID:27048880
- SDHA (succinate dehydrogenase complex flavoprotein subunit A): IAGP from ClinVar PMID:1492653
- PTCH2 (patched 2): IAGP from ClinVar PMID:25741868
- PALB2 (partner and localizer of BRCA2): IAGP from ClinVar PMID:25085752; IAGP from ClinVar PMID:25741868
- ATRX (ATRX chromatin remodeler): IAGP from ClinVar PMID:21666679; IAGP from ClinVar PMID:22661320
- CHEK2 (checkpoint kinase 2): IAGP from ClinVar PMID:25741868
- EGFR (epidermal growth factor receptor): IAGP from ClinVar PMID:25741868
- PTEN (phosphatase and tensin homolog): IAGP from ClinVar PMID:24705250
- EIF1AX (eukaryotic translation initiation factor 1A X-linked): IAGP from ClinVar PMID:27993330
- MSH3 (mutS homolog 3): IAGP from ClinVar PMID:25741868
- CASP10 (caspase 10): IAGP from ClinVar PMID:25741868
- MAX (MYC associated transcriptional regulator X): IAGP from ClinVar PMID:11031250
- NF1 (neurofibromin 1): IAGP from ClinVar PMID:15060124; IAGP from ClinVar PMID:21520333; IAGP from ClinVar PMID:25741868

Disease: diffuse midline glioma, H3 K27-altered
A histone mutated tumor that is characterized by loss of histone H3 p.K28me3 (K27me3) methylation and located throughout the midline structures of the central nervous system. Methylation loss may be due to p.K28M (K27M) mutation in one of the histone H3 isoforms (H3.1, H3.2, or H3.3), overexpression of EZHIP, or mutation of the EGFR gene.
Identifier: DOID:0080684
Parent terms: is a high grade glioma
